Disease: syndromic X-linked intellectual disability Siderius type
Species: Saccharomyces cerevisiae S288C
Database: Alliance of Genome Resources disease annotations
Description: A syndromic X-linked intellectual disability characterized by mild to moderate intellectual disability, long face and a broad nasal tip with in some cases cleft lip/palate, preaxial polydactyly and cryptorchidism that has material basis in mutation in the PHF8 gene on chromosome Xp11.22.
Identifier: DOID:0060812
Synonyms: MRXSSD; PHF8-related condition; Siderius Hamel syndrome; Siderius X-linked mental retardation syndrome; syndromic X-linked intellectual developmental disorder, Siderius type; syndromic X-linked mental retardation, Siderius type
Parent terms: is a syndromic X-linked intellectual disability; is a X-linked recessive disease; is a syndrome
Evidence codes: IEA electronic annotation

Associated genes (1):
- JHD1: implicated via orthology, IEA based on PHF8 (Hsa), Phf8 (Mmu)
